H3K36me3_H1
Homo sapiens, Harmonizome dataset Roadmap Epigenomics Histone Modification Site Profiles

Set type: histone modification site profile
Association: gene-histone modification site profile associations by modification of histone near gene in cell or tissue
Measurement: histone DNA-binding by ChIP-seq

Genes (425):
MIR1206 DBX1 ANKRD63 FLJ13224 KRTAP4-6 SNORD88A CROCCP2 SAMD11 SPHAR PRDM13 MIR296 SH3GL1P2 TLX2 FGF4 TMEM218 SCARNA9 MIR1913 MIR3687-1 SNAR-D SLC30A4 MIR4709 SNORA27 SNORA70 MT1H MIR3132
ARHGAP39 TIAM2 SNORD32A MIR10B SNX16 ASCL1 SNORA62 MIR135A2 PENK PGBD3 SNORD83A SNORA8 MIR4746 NKX6-2 FLJ36000 ADGRE1 LOC389332 GJB2 HYAL1 B3GNT4 HBM NAPSB KCNQ1DN TSSK4 MIR203A
MIR4747 BNC1 MIR3671 HOXD9 DDX11L2 GPR50 SNORA55 HSP90AB4P MIR4296 FFAR4 SNORD7 HOXD1 BHLHE23 ALDH1A2 OR7E14P IHH MGAT5 PTGDR HS3ST5 MIR5047 MIR140 MIR26B DHX40 HSH2D MAMLD1
NPTX1 SLIT2 MIR3192 MIR193A MIR4454 FBRS PITX1 ZNF137P MIR641 TAF10 MIR3620 SNORD138 LONRF3 MRS2P2 TMED10P1 SNORA10 EIF4E PLXNC1 SNORD88B MIR3147 MIR96 MIR4667 CBLN4 MIR4773-1 OR10H2
PSPN SNORD124 NT5C1A SLC35G5 PPP1R3B PGBD5 LGI3 DSTNP2 PCDHGB8P MIR331 UTRN CCDC144A CPEB1 SNORD11 PIK3C2B CYP26B1 PPBP MIR558 LOC100128176 LINC00304 MIR561 NEFH NPAS2 MIR222 SNORD69
AKR1D1 GHSR KLHL35 MIR106A MIR25 COLEC12 WNT3A MIR4273 MIR93 MIR4743 SNORD87 TBX5 UQCRBP1 DOK6 MIR1244-1 LOC441666 MIR4326 SNORD15B FREM3 SNORD99 ADGRA1 SNORD97 MIRLET7A1 SP5 MIR1236
SNORD4B SCARNA5 SNORD81 MIR373 MIR2682 SNORA74B SNORA3B FOXO3B TET3 SLC26A10P MIR4721 MIR4653 PCDHGA8 GATA5 OR4C3 SNORA54 NKX2-6 MIR3911 ZNF248 MIR367 SNORD119 LCE5A SNORA36A PMS2CL HAR1B
GNB3 RPL13P5 SNORD115-38 HOXC11 ELFN1 UTF1 MIR623 SNHG14 KCNK9 LOC100287846 SNORD10 PDIA3P1 MIR877 B3GALT5 ANKRD30A USP9Y ROCK1P1 RBM20 MIR138-1 SLC6A4 TFAP2B ADORA2A-AS1 SNORD11B TBX4 HOXC10
HR SNORA16B LINC00852 GABBR2 RASL10A GCGR CAMK2B MIR2467 HELT DUOX2 ZBED10P GP1BB XIST SLC9A3 DPH3P1 KIR2DL3 LINC01194 PODXL2 WNT6 SNORD66 PHOX2B MIR19B2 MIR30E SCARNA8 FAM89A
C1QL2 GJB6 ASCL2 CATSPER2 PPP1R14C MIRLET7F1 SLC6A7 EPOP RGCC SNORD108 RDH5 TRH JMJD8 DIPK1C TYMP SLC35D3 NDRG4 BEAN1 PGM5 NKX2-3 SH3RF3 IKBKG MT1G MIR1827 MIR203B
CNTFR MIR519B RPS15A ALPG GSX1 FAM163A SNORD105B PHLPP2 MIR517A GSC2 BATF3 MIR302D MIR4644 UPB1 AKR7A2P1 SCARNA11 GOLGA8A MIR4773-2 FRG1 MIR525 ELFN2 SNORD34 MIR183 TFAP2A SNORA72
PCDHGA9 SLC6A17 FIGLA CHML MIR221 TRIM7 SNORD33 KCNC1 NRG1 SCARNA15 PLXNA4 ZNF320 GPR146 DMRT3 MIR4695 PLAC8L1 SCARNA1 MIR769 MIR20B KIF26B CTRL LOC100506548 MIR1304 SENP2 BARX1
YJEFN3 SNORD47 SNORA5A MIR3941 ITGAE SNORA60 SNORD36C MIR103A1 SUMO4 CCDC177 MIR4723 CNTF MIR2909 MCTS2 MAP6 LOC728024 DTX2P1-UPK3BP1-PMS2P11 BAHCC1 MIR1324 AURKAP1 MIR3126 PCP4L1 MIR103B1 AOC2 WRAP53
KCNA4 BRD4 PHF2P1 MIR4646 YAF2 ELAVL3 ZNF208 SNORD80 MIR18B MIR107 CRYBA2 ETV7 CYB561D1 MIR4753 EGR2 DUOXA2 FOXA2 TDRD10 SNORD31 SNORA64 MIR374B MIR518A2 POU4F3 SNORD35A MDP1
AGER MIR34A REREP3 ADCYAP1 C11orf42 SNORD42A TMEM176B SHISAL2A SPTBN2 MIR328 MINAR1 LOC100506314 GPR21 SNORD73A RBFOX1 MIR4467 SLC6A11 TERB1 GSG1L SNORA22 MIR4758 KAT14 PHOX2A LOC100506071 CRACDL
ZNF534 SNORA68 PPP1R3G MIR21 SHE MIR498 MIR671 CCDC144BP ZSCAN10 SNORA1 MIR103A2 MIR4802 SNORA71B SNORD22 MRPS18C CXCL16 PRRT4 SNORA18 MIR526B RSPO1 CCDC144NL MIR374A HOTAIR UCN MIR4517
SNORA33 ANKRD30BP2 MIR421 LINC01551 MIR3131 SNORD58C UCA1 MIR92A2 DPP6 SCGB3A1 PCSK6 LENEP MIR26A2 ZC3H10 ZNF663P LINC00685 PRDM16 LOC100132352 SNORA70G ITPRIP UTP14C MVP FAM217B LHX1 EFCC1
